microRNA set: folic acid-containing compound biosynthetic process (GO:0009396)
Species: Homo sapiens
Database: miEAA, GO Annotations indirect mature

microRNAs (2):
hsa-miR-26b-5p, hsa-miR-1-3p
